# HP_OVARIAN_CYST

Organism: Homo sapiens
Source: MSigDB 2026.2.Hs, Human Phenotype Ontology

Ovarian cyst. The presence of one or more cysts of the ovary. [https://orcid.org/0000-0002-0736-9199]

Members (122):
AGPAT2, AKT1, AKT2, ALMS1, ANTXR2, ARL6, ATM, BAZ1B, BBIP1, BBS1, BBS10, BBS12, BBS2, BBS4, BBS5, BBS7, BBS9, BSCL2, BUD23, CBX2, CDC20, CEP19, CEP290, CFAP418, CHEK1,
CIDEC, CLIP2, CORIN, CYB5A, CYP11B1, CYP17A1, CYP19A1, DHH, DHX37, DMRT1, DNAJC30, EIF4H, ELN, ESR1, F7, FBXO43, FKBP6, FLT1, FOXL2, FSHR, GNAS, GTF2I, GTF2IRD1, GTF2IRD2, HNF1A,
IFT172, IFT27, IFT74, INSR, KPNA7, LHB, LIMK1, LIPE, LMNA, LMNB2, LZTFL1, MAP3K1, METTL27, MKKS, MKS1, MMP14, MMP2, MOS, MSH3, MSX1, MT-CYB, NCF1, NLRP2, NLRP5, NLRP7,
NPHP1, NR0B1, NR5A1, NTHL1, OFD1, PADI6, PANX1, PATL2, PDE11A, PHKA2, PHKB, PHKG2, PIK3CA, PIK3R1, PLAAT3, PLIN1, POR, PPARG, PPP2R3C, PRKAR1A, PRLR, PTEN, RFC2, SCAPER, SCLT1,
SDCCAG8, SETD2, SLC37A4, SOX3, SOX9, SRY, STK11, STOX1, STX1A, TBL2, TBX1, TLE6, TMEM270, TRIM32, TRPV6, TTC8, TUBB8, VPS37D, WDPCP, WEE2, WT1, ZFP36L2

Exact source: HP:0000138
